Compound: PD233655
Species: Homo sapiens
Database: Probes & Drugs

Targets (11):
- RAB9A (RAB9A, member RAS oncogene family): biochemical pActivity 5.5
- NPC1 (NPC intracellular cholesterol transporter 1): biochemical pActivity 5.3
- FTL (ferritin light chain): biochemical pActivity 5.0
- FFP: biochemical pActivity 4.45
- HTT (huntingtin): biochemical pActivity 4.6
- TSHR (thyroid stimulating hormone receptor): biochemical pActivity 4.6
- ALDH1A1 (aldehyde dehydrogenase 1 family member A1): biochemical pActivity 4.4
- NPSR1 (neuropeptide S receptor 1): biochemical pActivity 4.5
- SMN1 (survival of motor neuron 1, telomeric): biochemical pActivity 4.85
- HPGD (15-hydroxyprostaglandin dehydrogenase): biochemical pActivity 5.05
- TP53 (tumor protein p53): biochemical pActivity 4.9
